microRNA set: COPI vesicle coat (GO:0030126)
Species: Homo sapiens
Database: miEAA, GO Annotations indirect mature

microRNAs (175):
hsa-let-7a-3p, hsa-let-7a-5p, hsa-let-7b-3p, hsa-let-7b-5p, hsa-let-7e-5p, hsa-let-7f-1-3p, hsa-let-7f-2-3p, hsa-miR-1-3p, hsa-miR-101-5p, hsa-miR-106b-3p, hsa-miR-106b-5p, hsa-miR-10a-5p, hsa-miR-1183, hsa-miR-1185-1-3p, hsa-miR-1185-2-3p, hsa-miR-1185-5p, hsa-miR-1206, hsa-miR-122-5p, hsa-miR-122b-5p, hsa-miR-124-3p, hsa-miR-125a-5p, hsa-miR-125b-5p, hsa-miR-1260a, hsa-miR-1260b, hsa-miR-127-5p,
hsa-miR-1296-3p, hsa-miR-1296-5p, hsa-miR-1301-3p, hsa-miR-1305, hsa-miR-130a-5p, hsa-miR-130b-3p, hsa-miR-130b-5p, hsa-miR-139-5p, hsa-miR-142-3p, hsa-miR-146a-5p, hsa-miR-146b-5p, hsa-miR-148a-3p, hsa-miR-148b-3p, hsa-miR-155-5p, hsa-miR-15a-5p, hsa-miR-15b-5p, hsa-miR-16-5p, hsa-miR-17-5p, hsa-miR-181b-5p, hsa-miR-183-5p, hsa-miR-185-5p, hsa-miR-188-3p, hsa-miR-193b-3p, hsa-miR-195-5p, hsa-miR-20a-5p,
hsa-miR-20b-5p, hsa-miR-2110, hsa-miR-221-3p, hsa-miR-222-3p, hsa-miR-23a-3p, hsa-miR-23b-3p, hsa-miR-23c, hsa-miR-24-3p, hsa-miR-26a-5p, hsa-miR-26b-5p, hsa-miR-27a-3p, hsa-miR-27b-3p, hsa-miR-28-3p, hsa-miR-29b-2-5p, hsa-miR-300, hsa-miR-30a-5p, hsa-miR-30c-5p, hsa-miR-3135b, hsa-miR-3151-5p, hsa-miR-3156-3p, hsa-miR-3163, hsa-miR-3166, hsa-miR-3185, hsa-miR-324-3p, hsa-miR-335-5p,
hsa-miR-345-5p, hsa-miR-34a-5p, hsa-miR-34c-5p, hsa-miR-3605-5p, hsa-miR-361-5p, hsa-miR-3652, hsa-miR-3662, hsa-miR-3672, hsa-miR-3679-5p, hsa-miR-376a-3p, hsa-miR-376a-5p, hsa-miR-376b-3p, hsa-miR-381-3p, hsa-miR-3935, hsa-miR-3976, hsa-miR-421, hsa-miR-423-3p, hsa-miR-423-5p, hsa-miR-4271, hsa-miR-4319, hsa-miR-4324, hsa-miR-4430, hsa-miR-4471, hsa-miR-449a, hsa-miR-449b-3p,
hsa-miR-449b-5p, hsa-miR-450a-2-3p, hsa-miR-4517, hsa-miR-451a, hsa-miR-4634, hsa-miR-4635, hsa-miR-4662a-5p, hsa-miR-4666a-3p, hsa-miR-4680-5p, hsa-miR-4695-3p, hsa-miR-4709-3p, hsa-miR-4711-5p, hsa-miR-4712-3p, hsa-miR-4720-3p, hsa-miR-4725-3p, hsa-miR-4725-5p, hsa-miR-4746-3p, hsa-miR-4789-5p, hsa-miR-4795-3p, hsa-miR-4803, hsa-miR-4804-3p, hsa-miR-484, hsa-miR-486-3p, hsa-miR-493-3p, hsa-miR-498-5p,
hsa-miR-5002-5p, hsa-miR-5009-3p, hsa-miR-5010-3p, hsa-miR-504-3p, hsa-miR-510-3p, hsa-miR-511-3p, hsa-miR-513a-5p, hsa-miR-519d-3p, hsa-miR-520d-5p, hsa-miR-524-5p, hsa-miR-539-5p, hsa-miR-548au-3p, hsa-miR-548v, hsa-miR-549a-3p, hsa-miR-561-3p, hsa-miR-5692a, hsa-miR-582-5p, hsa-miR-589-5p, hsa-miR-592, hsa-miR-597-5p, hsa-miR-627-3p, hsa-miR-648, hsa-miR-6516-3p, hsa-miR-652-3p, hsa-miR-659-3p,
hsa-miR-6761-5p, hsa-miR-6780b-5p, hsa-miR-6810-5p, hsa-miR-6818-5p, hsa-miR-6853-3p, hsa-miR-6857-5p, hsa-miR-6864-3p, hsa-miR-6868-5p, hsa-miR-708-3p, hsa-miR-7112-3p, hsa-miR-7153-5p, hsa-miR-744-5p, hsa-miR-770-5p, hsa-miR-8059, hsa-miR-8063, hsa-miR-8066, hsa-miR-8070, hsa-miR-873-3p, hsa-miR-877-3p, hsa-miR-922, hsa-miR-92a-3p, hsa-miR-92b-3p, hsa-miR-93-5p, hsa-miR-98-3p, hsa-miR-98-5p
